Organism: Homo sapiens
Source: Orphanet rare diseases and associated genes

Associated genes (2):
- NAA10 (N-alpha-acetyltransferase 10, NatA catalytic subunit): disease-causing germline mutation(s), PMID:24431331
- BCOR (BCL6 corepressor): disease-causing germline mutation(s), PMID:20301694 PMID:15004558

Disease: Microphthalmia, Lenz type
A rare X-linked inherited form of syndromic microphthalmia characterized by unilateral or bilateral microphthalmia (and/or clinical anophthalmia) with or without coloboma in addition to a range of extraocular manifestations such as microcephaly, malformed ears, dental abnormalities (i.e. irregular shape of incisors), skeletal anomalies (duplicated thumbs, syndactyly, clinodactyly, camptodactyly), urogenital anomalies (hypospadias, cryptorchidism, renal dysgenesis, hydroureter) and mild to severe intellectual disability. It is allelic to two disorders: oculofaciocardiodental syndrome and premature aging appearance-developmental delay-cardiac arrhythmia syndrome.
Identifier: ORPHA:568
Parent terms: is a Lens shape anomaly; is a Syndromic microphthalmia-anophthalmia-coloboma; is a Multiple congenital anomalies/dysmorphic syndrome-intellectual disability; is a Genetic multiple congenital anomalies/dysmorphic syndrome-intellectual disability
